FAM117B
Homo sapiens, miEAA, NPInter mature

microRNAs (23):
- hsa-miR-1262
- hsa-miR-1287-5p
- hsa-miR-15b-3p
- hsa-miR-16-1-3p
- hsa-miR-186-3p
- hsa-miR-219a-5p
- hsa-miR-3115
- hsa-miR-3173-3p
- hsa-miR-382-5p
- hsa-miR-424-3p
- hsa-miR-4260
- hsa-miR-4283
- hsa-miR-4284
- hsa-miR-499a-3p
- hsa-miR-516a-3p
- hsa-miR-516b-3p
- hsa-miR-548m
- hsa-miR-551b-3p
- hsa-miR-621
- hsa-miR-656-3p
- hsa-miR-6835-3p
- hsa-miR-7-1-3p
- hsa-miR-889-3p
